cholecystokinin signaling pathway
Danio rerio, Gene Ontology annotations

A G protein-coupled receptor signaling pathway initiated by cholecystokinin binding to its receptor on the surface of a target cell, and ending with the regulation of a downstream cellular process, e.g. transcription.

Identifier: GO:0038188
Synonyms: CCK signaling
Parent terms: is a G protein-coupled receptor signaling pathway
Aspect: biological process
Evidence codes: IEA electronic annotation

Genes annotated directly (1):
- cckar (cholecystokinin A receptor): involved in, IEA
